# PMC6308911-mmc1.xlsx-ENCODE IR IGH NGH-Unnamed 8 INSR

Organism: Homo sapiens
Source: Enrichr library Rummagene kinases
Set type: gene sets mined from supplementary tables of open-access papers
Resource: https://rummagene.com/

Genes (75):
- AKR1B1 (aldo-keto reductase family 1 member B)
- WDR41 (WD repeat domain 41)
- RARRES2 (retinoic acid receptor responder 2)
- TRIL (TLR4 interactor with leucine rich repeats)
- TERF1 (telomeric repeat binding factor 1)
- HTRA4 (HtrA serine peptidase 4)
- ST6GALNAC2 (ST6 N-acetylgalactosaminide alpha-2,6-sialyltransferase 2)
- MALT1 (MALT1 paracaspase)
- GADD45A (growth arrest and DNA damage inducible alpha)
- POSTN (periostin)
- EPHX2 (epoxide hydrolase 2)
- CRISPLD2 (cysteine rich secretory protein LCCL domain containing 2)
- AVPR1A (arginine vasopressin receptor 1A)
- LIN7A (lin-7 cell polarity scaffold A)
- ITGA3 (integrin subunit alpha 3)
- GLYCTK (glycerate kinase)
- IGF2BP3 (insulin like growth factor 2 mRNA binding protein 3)
- CLEC3B (C-type lectin domain family 3 member B)
- FMO1 (flavin containing dimethylaniline monoxygenase 1)
- COMMD3-BMI1 (COMMD3-BMI1 readthrough)
- GLIS1 (GLIS family zinc finger 1)
- IL17RE (interleukin 17 receptor E)
- PABPN1 (poly(A) binding protein nuclear 1)
- COL12A1 (collagen type XII alpha 1 chain)
- TRIOBP (TRIO and F-actin binding protein)
- DUSP1 (dual specificity phosphatase 1)
- KAZALD1 (Kazal type serine peptidase inhibitor domain 1)
- ANGPT4 (angiopoietin 4)
- ETS2 (ETS proto-oncogene 2, transcription factor)
- SLC16A12 (solute carrier family 16 member 12)
- TSPAN1 (tetraspanin 1)
- MX1 (MX dynamin like GTPase 1)
- GSN (gelsolin)
- HSPB6 (heat shock protein family B (small) member 6)
- SMPDL3A (sphingomyelin phosphodiesterase acid like 3A)
- CYP7B1 (cytochrome P450 family 7 subfamily B member 1)
- CDKN1A (cyclin dependent kinase inhibitor 1A)
- SLC7A2 (solute carrier family 7 member 2)
- ASGR1 (asialoglycoprotein receptor 1)
- PCDH9 (protocadherin 9)
- FZD3 (frizzled class receptor 3)
- RASL11A (RAS like family 11 member A)
- ZDHHC20 (zDHHC palmitoyltransferase 20)
- PCMTD2 (protein-L-isoaspartate (D-aspartate) O-methyltransferase domain containing 2)
- HSPB7 (heat shock protein family B (small) member 7)
- PYGB (glycogen phosphorylase B)
- TCF21 (transcription factor 21)
- SEMA3D (semaphorin 3D)
- TPM2 (tropomyosin 2)
- MBNL2 (muscleblind like splicing regulator 2)
- ISM1 (isthmin 1)
- SLC24A3 (solute carrier family 24 member 3)
- NCKAP5 (NCK associated protein 5)
- STMN2 (stathmin 2)
- GRB14 (growth factor receptor bound protein 14)
- ACVR2A (activin A receptor type 2A)
- MTUS1 (microtubule associated scaffold protein 1)
- CD40 (CD40 molecule)
- RGS19 (regulator of G protein signaling 19)
- TAFA2 (TAFA chemokine like family member 2)
- XRCC1 (X-ray repair cross complementing 1)
- SLC35A3 (solute carrier family 35 member A3)
- RPA2 (replication protein A2)
- NTN4 (netrin 4)
- SCUBE3 (signal peptide, CUB domain and EGF like domain containing 3)
- STON2 (stonin 2)
- MX2 (MX dynamin like GTPase 2)
- DUSP2 (dual specificity phosphatase 2)
- ZRANB2 (zinc finger RANBP2-type containing 2)
- KCNAB1 (potassium voltage-gated channel subfamily A regulatory beta subunit 1)
- FOXC2 (forkhead box C2)
- BMI1 (BMI1 proto-oncogene, polycomb ring finger)
- EGFL6 (EGF like domain multiple 6)
- GDI1 (GDP dissociation inhibitor 1)
- GABRA5 (gamma-aminobutyric acid type A receptor subunit alpha5)

Study: PMC6308911
